Organism: Macaca mulatta
Source: Gene Ontology annotations
Aspect: molecular function
Evidence codes: IEA electronic annotation

Genes annotated directly (3):
- IMPA1 (inositol monophosphatase 1): enables, IEA
- A0A5F7ZPL9: enables, IEA
- IMPA2 (inositol monophosphatase 2): enables, IEA

Further genes annotated to more specific terms (1):
- INPP5F (inositol polyphosphate-5-phosphatase F)

GO term: inositol monophosphate phosphatase activity
Catalysis of the reaction: myo-inositol phosphate + H2O = myo-inositol + phosphate.
Identifier: GO:0052834
Parent terms: is a inositol phosphate phosphatase activity
Child terms with annotated genes: inositol monophosphate 1-phosphatase activity (3); inositol monophosphate 3-phosphatase activity (2); inositol monophosphate 4-phosphatase activity (3)
